Organism: Homo sapiens
Source: miEAA, miRWalk GO mature

microRNAs (14):
hsa-let-7b-5p, hsa-let-7d-5p, hsa-let-7e-5p, hsa-miR-130b-3p, hsa-miR-15b-5p, hsa-miR-16-5p, hsa-miR-183-5p, hsa-miR-186-5p, hsa-miR-192-5p, hsa-miR-21-5p, hsa-miR-215-5p, hsa-miR-423-3p, hsa-miR-590-3p, hsa-miR-93-5p

microRNA set: GO0004596 peptide alpha n acetyltransferase activity
